PERK regulates gene expression
Homo sapiens, Harmonizome dataset Reactome Pathways 2024

Link: https://reactome.org/PathwayBrowser/#/R-HSA-381042
Set type: pathway
Association: protein-pathway associations from curated pathways
Measurement: association by literature curation

Genes (32):
DIS3, EXOSC5, HSPA5, CEBPB, EIF2AK3, CCL2, IGFBP1, NFYC, ATF3, PARN, EXOSC1, CXCL8, EIF2S1, DCP2, EIF2S2, EXOSC2, ATF4, EIF2S3, EXOSC6, ASNS, NFYA, HERPUD1, KHSRP, CEBPG, EXOSC8,
EXOSC9, EXOSC3, EXOSC7, NFYB, ATF6, DDIT3, EXOSC4
